Organism: Homo sapiens
Source: miEAA, NPInter mature

microRNAs (7):
- hsa-miR-136-3p
- hsa-miR-28-3p
- hsa-miR-3139
- hsa-miR-493-5p
- hsa-miR-6504-3p
- hsa-miR-665
- hsa-miR-708-3p

microRNA set: RP11-809N8.2
